Regulon: ZIM binding targets
Species: Arabidopsis thaliana
Database: Plant Cistrome DAP-seq (O'Malley et al. 2016)
Family: C2C2gata
Product: GATA-type zinc finger protein with TIFY domain-containing protein
GEO sample: GSM1925219
Assay: DAP-seq on native, methylated leaf genomic DNA
Peaks: 687
Target rule: peak summit from 1,000 bp upstream to 200 bp downstream of the gene start

Genes with a peak near their start (430):
AT3G50850, AT1G11210, AT4G10010, AT2G45695, AT1G11220, AT5G66820, AT2G20110, HOS3-1, ROPGEF1, AT3G46630, CHR42, AT5G51300, DAA1, POR C, AT4G14300, SSE1, DAD1, AT5G66340, AT1G11915, AT5G53310, AT3G50845, TIC, CBL9, PC-MYB1, RAN-1,
AT1G48840, AT5G55840, GRF2, AT5G37290, AT1G15330, AT3G53611, AT1G67365, CLE10, AT3G61829, GRF11, AT1G77660, AT4G31810, BET10, SPL8, LETM1, AT1G35210, AFB2, AT1G01710, AT5G27560, SAM1, MIR156h, AT5G53480, AT3G53320, AKN2, AT1G35150,
ABCG25, AT5G45410, AT1G30515, AT3G61826, AT4G18950, AT2G19120, LOS2, ARLA1C, AT5G62550, USP, PHOS32, AT4G16490, AT2G37585, AT2G18240, AT2G01610, AT1G11640, GF14 PHI, AT3G50860, AFB5, PRP40C, AT2G22790, MSH7, ARF18, AT3G61827, AT4G16540,
AT4G40065, MBD4, ftsh9, RBP45B, AT1G02290, AT4G03120, ATPD, AT3G60750, TOM1, IAA5, CLUB, PCL1, AT4G09649, AT4G40042, ELF5A-1, AT1G11360, AT4G39930, RAB8, AT2G20920, AT1G23205, AT1G14890, AT4G40040, AT5G37280, ORS1, AT5G10340,
AT5G01030, AT1G05860, AT2G01023, AT4G02055, AT3G53950, AT1G74450, AT3G41761, AT5G58740, AGP1, AT3G03500, AT3G22100, AT1G67360, AK-HSDH I, AT3G11250, AT5G24870, AT1G74060, AT4G30500, SUMO1, AT5G10650, APA1, IDD1, SYP31, AT2G21720, AT5G65300, AT2G41930,
AT5G63380, AT2G41178, AT1G19680, DRS1, CAT8, AT1G26850, AT1G61880, ICK1, AT5G59020, VDAC3, AT1G77250, AT3G05110, AT1G52870, AT2G35480, AT2G46600, AT1G21920, TAP46, AT1G19396, PEX19-1, IAA8, PI4K GAMMA 7, AT2G35260, AT3G17160, CPN60B, AT4G30097,
AT3G43110, AT3G17460, PUB38, AT3G16600, IAA9, Cpn60beta2, HAI1, PAB4, AT5G37667, TKL, KRP6, PPa2, PEX19-2, UBP15, AT1G61260, PUB26, AT2G21520, AT1G48830, SUMO3, AT5G37670, NPX1, AT2G27930, ABCB15, AT3G56360, EDA8,
AT3G48480, EMB2745, AT1G68350, AFB3, AT4G17840, AT5G20430, AT5G57950, AT1G16500, AT4G36648, POK2, AT3G46540, ROPGEF3, AT4G22240, PQL3, WRKY17, AT5G52550, AT2G35250, ROPGEF2, AT2G07687, AT4G38060, TIM44-1, AT1G80720, TPLATE, DGAT3, AT1G77765,
AT5G52552, ATE2, AT5G27550, TTN1, GAMMA-TIP, AT3G23910, RFNR2, AT1G20225, HY5, APK1A, AT2G35470, CYCB1;4, SCL8, AT3G12430, AT4G14290, AT1G74448, AT5G02670, HTA7, AT5G15880, NTMC2T5.2, GRP2B, AT5G10390, PGM3, CYCA1;1, AT2G28330,
AT5G66330, OZF1, CSLD5, AT1G20070, AT4G23910, AT4G36945, AT4G39170, AT1G70720, AT4G22580, CMPG2, AT3G12100, AT3G62640, AT3G44050, AT3G17400, DiT1, AT1G11185, MTO3, AT1G02305, AT1G66250, AT5G05250, AT3G53330, PAB8, AT3G53990, AT1G52860, POM1,
AT5G02680, AT3G25950, AT1G12500, TOPII, LGT9, AT2G12461, ftsh7, PAB2, TOC120, UVR3, GSA2, NRPB7, NDL2, TMKL1, AT3G56470, AT2G19460, AT2G34140, AT4G04940, AT5G40570, BTI2, AT1G02813, SAHH2, AT5G63940, AT4G03115, EXL4,
ARLA1D, AT3G04990, AT5G63370, AT1G80400, GR-RBP3, AT1G02300, ICK5, UBC23, MDP40, RPF3, TRM10, AT3G52330, AT1G64120, AT1G68340, AT3G49200, AT3G09200, AT4G01180, AT4G40070, TUB6, AT4G32760, RPL5B, AT4G28230, CPA, AT5G20790, AT4G32750,
AT1G34770, AT5G15610, AT3G47070, AT1G11230, AT1G64130, AT2G09388, AT5G59230, AT4G30100, AT2G01010, ZYP1b, GR-RBP6, AT1G66245, WRKY11, AT1G62370, RID3, AT1G70505, MBF1C, AT3G44006, AT5G17560, AT3G25410, AVP1, UBC10, PIPK10, AT2G42910, AT5G20190,
EMB1241, AT1G02600, HMGB4, AT2G24240, AT5G51570, AT1G02816, AT4G26830, STP7, BGLU29, AT1G20230, AT3G56460, AT4G20040, PK3, AT1G29160, AP19, AT4G32620, AT1G55265, GTE2, Hsp70-2, FAH1, cPT1, IQD31, HAI2, ARF8, CARAB-AK-LYS,
ECT3, AT1G15590, AT5G01350, AT4G36660, AT5G25790, TRZ1, PHT3;2, AT4G37895, STP11, RALFL17, AT2G23348, REV3, CYCB2;3, HIS4, VPS35A, HCA2, AT2G22690, EMB2261, ECT2, AT1G07280, AT5G52840, SK13, AT3G22160, GUT15, TOC132,
AT5G35540, AT5G65040, ATB' BETA, TLP1, RAN2, AT2G44578, NRPB5, AT3G04960, AT2G08986, LON2, AT5G58750, MYB3R-4, PK1B, AT3G05545, ASG5, AT1G19394, AT5G06480, AT4G01245, AT5G42330, HOG1, UBC25, AT5G02740, AT3G62260, AT3G53730, AT1G47970,
AT3G56350, ACT11, MGP1, AT3G62650, AT3G04590, AT4G30490, AT4G32610, CLH1, PPR336, MIR844, AT1G63100, LHCB4.1, AT1G02590, NTRC, ALN, AT4G17940, AT5G64320, AT3G12420, SPP2, AT3G50651, AT4G28260, AT1G15320, AT1G78020, ECT4, AT1G01830,
AT1G11630, AT1G64618, AT4G36980, ACHT4, AT5G52180
